Phenotype: increased triglyceride biosynthetic process
Species: Schizosaccharomyces pombe
Database: PomBase single-locus phenotype annotations
Description: A cellular metabolism phenotype observed in the vegetative growth phase of the life cycle in which triglyceride biosynthesis is increased.
Identifier: FYPO:0003955
Synonyms: increased TAG biosynthetic process; increased triacylglycerol biosynthesis; increased triacylglycerol biosynthetic process; increased triglyceride biosynthesis; increased triglyceride biosynthetic process during vegetative growth
Parent terms: is a cellular metabolism phenotype during vegetative growth

Genes whose perturbation gives this phenotype (2):
- dga1 (diacylglycerol O-acyltransferase Dga1): dga1+ (wild_type, Overexpression, Substance quantification) PMID:12963726
- plh1 (phospholipid--diacylglycerol acyltransferase Plh1): plh1+ (wild_type, Overexpression, Substance quantification) PMID:12963726
